mmu-miR-219a-1-3p
Mus musculus, DIANA-TarBase v9

Targets supported by HITS-CLIP (9):
Rbms1, Ptpra, Tnrc6a, Ago1, Thoc1, Tgfbr2, Mfsd2a, Ccny, Fzd5
